# GOBP_SUCCINYL_COA_BIOSYNTHETIC_PROCESS

Organism: Mus musculus
Source: MSigDB 2026.2.Mm, GO biological process

succinyl-CoA biosynthetic process

Members (6):
Pcca, Dld, Dlst, Mmut, Ogdh, Mcee

Exact source: GO:1901290
